# embryonic arrest WBPhenotype:0000867

Organism: Caenorhabditis elegans
Source: WormEnrichr library RNAi Phenotypes WormBase 2018
Set type: genes associated with a phenotype

Genes (159):
acs-1 acs-2 air-1 alg-1 alg-2 ama-1 apb-1 apg-1 ascc-1 bir-1 cdk-1 cdk-9 cdl-1 cdt-1 ceh-34 cel-1 chc-1 cit-1.1 cit-1.2 cki-1 cks-1 coh-1 coh-3 coh-4 csr-1
cyk-3 dlg-1 drh-3 dyn-1 ego-1 ekl-1 emb-1 emb-27 F32H2.6 fasn-1 fdx-2 frk-1 frm-5.1 gex-5 gld-1 glp-1 hda-1 him-3 his-11 his-12 his-13 his-15 his-16 his-18 his-20
his-22 his-25 his-26 his-27 his-28 his-29 his-30 his-32 his-33 his-34 his-38 his-4 his-40 his-42 his-43 his-44 his-45 his-46 his-47 his-49 his-5 his-50 his-52 his-54 his-56
his-57 his-59 his-60 his-61 his-64 his-65 his-68 his-9 hmr-1 ints-6 iscu-1 K08E4.2 K10D2.5 klp-3 lag-1 let-363 let-805 lev-11 lin-12 lin-53 lpd-8 mca-3 mex-3 mex-5 mex-6
mig-6 mog-1 mog-4 mog-5 mtcu-2 myo-1 myo-2 nfs-1 nhr-2 nhr-40 nxf-1 peli-1 polg-1 pop-1 pos-1 prp-19 ptc-1 puf-5 puf-6 puf-7 pyr-1 R119.5 rba-1 rbx-1 rgr-1
rho-1 rnp-7 rpl-26 rpt-4 rpt-6 sap-49 smn-1 snr-1 snr-2 snr-3 snr-4 snr-5 snr-6 snr-7 spn-4 spt-4 spt-5 sptl-1 sys-1 taf-10 taf-4 taf-9 tbx-35 ttb-1 uaf-1
uaf-2 ubc-9 ulp-2 unc-32 unc-54 unc-57 Y39B6A.3 Y62E10A.6 Y82E9BR.2
